Gene set: PMC3668636-cddis201384x7.xls-up-regulated Genes IMR-32-Unnamed 5
Species: Homo sapiens
Database: Enrichr library Rummagene signatures
Study: PMC3668636
Set type: gene sets mined from supplementary tables of open-access papers
Resource: https://rummagene.com/

Labelled up (978):
SEC24D, KRTAP9-7, PRSS12, AHRR, PSG1, DDAH1, GLDC, GLRA1, PCDHGA12, MTUS2, RHBDL3, PTPRK, CLEC14A, AKR1C2, LYPD5, CA8, RAB31, CCNA1, PPP1R1B, MYBPC3, TUFT1, GKAP1, SEMA5B, PRKCH, TNMD,
ANKFN1, OR10A5, DMC1, OR1A2, INAVA, LEPR, CACNA2D3, HOXC10, H2AJ, CEACAM5, PRODH2, PCSK9, NRXN3, LIPG, KIR2DL3, FGL1, LRRCC1, LAIR1, SPAM1, KCNMB3, WAS, BICD1, C8A, ZPBP, PLCG2,
HOOK1, MMD2, KLHL14, CAPS2, DNER, ECE2, RASIP1, BACE2, EVA1C, SELENBP1, IL1RAPL2, NPTX1, CA12, TMEM171, HECW1, TFAP2A, ITPKB, EPPK1, CHRNA3, SYT13, IGFBP5, SOWAHA, SEPTIN6, ESRRG, IL18RAP,
PTN, ELFN2, OR10J1, KREMEN1, NT5C1B-RDH14, MAGEA11, PLXNA2, BOLL, MGAM, RET, PGF, LRRC1, AKNAD1, PGLYRP4, TMEM176A, H3C13, KCNA4, SPAG6, ATP2C2, RPRM, ARHGEF7, OR7D4, SIGLEC5, GLP2R, FBLIM1,
BCL2L14, VIM, NAPSA, LAIR2, PLSCR4, MEST, ERICH5, EYA2, SLC26A3, MRGPRX3, ADCYAP1, ATP1B2, R3HDML, KLHL36, RERG, ZNF608, IFI44, SYCP3, INHBB, NCF1B, PDE11A, CHRM3, SH3GL2, AKAP14, MPO,
DLX4, INHBE, MGST1, ENTREP1, PAX1, BMP5, SUSD2, LRRC43, IFI44L, WLS, ARHGDIB, PDE4D, AOX1, GAS1, CHMP1B, SLC27A2, NMU, SLC22A2, PSG9, ZMAT1, KIR3DL3, ZNF506, SLC37A1, BARHL1, FAM241A,
MNDA, HLA-DRB1, CAMTA1, RORB, PLA2G12B, MGAT4C, DNAAF11, APCDD1, OSBPL3, EGLN3, TNFRSF1A, GRIA3, ADCY8, SERPINA2, DNAH7, GALNT9, OPHN1, KCNJ6, CSF3, KRT74, SRPX, ADGRV1, SLC44A3, PLXNA4, SLC6A7,
CCDC88B, KIF19, LSAMP, FSCN3, TCP10L, TMEFF2, MAGEA9, KLK6, RFTN1, IGSF21, OR5T2, MYH7, MPPED1, OASL, CYP3A43, PCDHGB8P, LRRC3, IQSEC3, SMPDL3B, CCM2L, CACNB2, NRG1, ASCL3, KIR3DL1, SYNPO2,
PARM1, CEACAM21, COX6A1, PTER, DLX2, PTPRO, TAAR8, MS4A7, NLRC5, DGKG, SLITRK4, RUBCNL, IL12RB2, AKR1C1, CCL3L3, PKIA, GPR4, CCL2, CCL3L1, TSPYL5, RALGPS2, OR2T33, THSD4, SLC17A3, HLA-DRB3,
PCDHGA2, EMX2, FGF13, HMGCLL1, DENND2C, MDGA1, ASGR1, GPM6A, ARFGEF3, LY6H, ADAMTS4, PCDHB9, RBP4, KRTAP1-5, PTPN3, SMTNL2, PTCH2, CYYR1, PLEKHF2, STX7, LPP, TESC, SLC35F1, SLC15A1, ITGA6,
HSPG2, GRM1, PLD5, MAGEA10, ADGRG5, DRAM1, F2RL3, JHY, ACTG2, LRTM1, OR1A1, GPR143, DLC1, SLC24A4, ANO3, GNGT1, FAT3, BIRC3, FOXG1, CYP26A1, DMRTA1, PHLDA1, AMPH, LAMA1, EBF1,
PDGFRL, NDNF, C2CD4C, EDN2, BSPRY, TMCO4, WFDC11, CCDC85A, LRFN1, SIX4, CADM2, LYPD2, PCDHB12, VGLL3, H1-3, CRISPLD2, FSTL4, ERBB4, EFNB2, GYPA, PLEKHG1, AHR, ENOX2, OR51G1, TBXA2R,
EBF2, MAN1A1, GPR39, GRIK2, AFF2, NEUROD6, CD34, GRAMD2B, AIF1L, TMEM54, RAB3IP, PADI4, CCDC178, PDLIM5, RHOU, ODAD2, PCDHB8, ARHGAP42, OR10H5, PCDHGA7, HLA-DOB, NRXN1, KIRREL2, GPR108, ZDHHC19,
NPSR1, CCL18, PGGHG, CCR8, MS4A6A, OR8K3, HS6ST3, MARCHF4, MEIS1, AJAP1, DOCK9, MYOZ3, GLRA3, ALDH8A1, EGFLAM, FOXJ2, B3GALT2, KCNS2, SERPINE1, IGF2BP2, RNF144B, SYDE1, TNC, RALGAPA2, CRYBG3,
CCN1, CYP3A5, MYD88, MGP, VRK2, LTB, PCDHGB1, C8orf44-SGK3, MUC5AC, BHLHE22, XYLT1, TP53I11, IL1RAP, CYTIP, LRRC17, RNF217, SPINT1, TRIM36, PCDHB2, ARHGAP28, PHLDB2, GABRG2, SYNGR4, TAT, SLC28A1,
SDS, GFPT2, SERINC2, FILIP1, RSPO3, OR2H2, KRT32, SHC4, OPRK1, BEND7, WIPI1, FAM50B, FOXD1, SCEL, PCDHB16, HLA-DQB2, PDLIM1, RNF182, RBP7, EPHB6, GXYLT2, SPATA31E1, NCF1C, SERPING1, PTHLH,
DRC10, CEP85L, KIR3DP1, CSRP1, NYAP2, PSG6, PLA2G3, PECAM1, CPS1, RASEF, HOXC8, JCAD, CD109, NUAK1, DUSP23, SECTM1, PIK3CD, HOXC5, ZBTB46, NHS, THBS4, F11, SLC26A4, ATP8A2, INS,
GABRQ, FUT1, COL1A1, PRF1, H3C15, LRRN1, ABCG2, OR2T8, WNT5B, TIGIT, KRT28, KRTAP9-2, CDK15, INHBA, KBTBD2, YAP1, BCL6, COL25A1, ZNF679, LTBP2, KCNN1, SV2B, DPF3, CCL3, NGFR,
FASLG, BRINP2, SIX6, KRTAP1-1, IL1RN, MYLK, PTGER3, ENPP1, UNC93A, SAMD7, IGSF11, HTR3A, FBXO2, ITGA8, ITGA2, MYO16, LRIG3, LACC1, CLU, IMPG2, SLC8B1, CCL23, GABRE, NPNT, CAMK2N1,
SORCS3, OR51E2, COL12A1, CHST6, TIAM2, EBI3, MAGEA8, ANXA2P2, SIGLEC14, KCNC2, CDH10, HLA-DQB1, PDCL2, GRM5, GYPE, PDE6H, OXR1, NBL1, NME9, KCNIP1, SPAG16, ST6GALNAC5, ART1, GCHFR, AGMAT,
NPHP1, NEUROD1, PLAAT1, ADAMTS5, PLK2, DNAH3, DOK5, GLDN, SFTPA2, COBLL1, HSPA12A, TAFA4, COL11A1, STC1, S100A10, GLI3, XIRP2, KCNA2, PSG4, FSTL5, MICOS10-NBL1, NEGR1, MAGEA3, DRAXIN, SNX10,
AZGP1, ANK2, DAND5, KIR2DS3, PCGF5, EMILIN2, PPP2R2C, ARMH4, NHSL1, OR2T12, CDH7, TMEM255A, SYT6, XIRP1, CFAP91, SERPINB6, NDST3, BNC2, CEMIP, FCRL2, OR10H1, OR2J2, VAV3, LBH, TUBA4A,
C1QL3, KHDC1, CA2, PTPRF, WDR72, SGK1, NHSL3, RAPGEF5, FAM110C, BMX, CFAP300, DPYSL3, PCDH17, KIR2DS5, WWC2, GULP1, ACKR3, KIAA0408, FGF5, TRIM7, SGK3, FGFRL1, SYK, LATS2, GLCE,
PLAC9, OPALIN, NALCN, BDKRB2, TCERG1L, ATP8B4, APOA1, TMEM200A, MT2A, GPR26, KIR3DS1, GPR22, S100A11, FZD10, ST8SIA4, CCDC88A, HFE, PDE1A, PCDHGB4, SLC47A1, CBFA2T3, SLC18B1, KIR2DP1, SGPP2, OR2J3,
SKAP2, LAMP3, GRM7, EPHA5, SHISAL1, PLAAT3, HOXA10, SEC16B, CYRIA, ZIC3, FAM162B, KRTAP9-4, PDGFC, DTNA, MAGEA9B, IL2RG, KRTAP9-9, NNAT, ARSI, MICB, NAP1L2, EPS8, ARHGEF15, PROM1, PERP,
HES2, CEMIP2, OR8U9, CHST1, HSPA2, DERA, MEFV, TAFA3, NID1, MRGPRX2, HCRTR1, HS3ST5, LEMD1, APOA5, CHL1, RBFOX1, KRTAP9-8, TNFRSF11A, PDE5A, PCDH7, CNGA3, TENM2, PSG8, KCNH3, GPR158,
FRMD4A, GRB10, CHST5, P2RY12, AMER2, GAPT, NPY, RAB26, ZNF735, HLA-DRB5, CRHR2, CNTN3, SORBS1, CRABP1, TMEM132C, JPH2, KIR2DL4, PAX9, ACADL, KIR2DS1, PCSK2, ZDHHC23, LAX1, ARHGAP18, SST,
KCNJ12, RGS16, IL10RA, SLC6A16, PLCXD3, EFEMP1, KCNB2, PXDC1, EPHX4, SLC25A43, CPN2, PCDHGB2, SMG6, MORC4, KRTAP9-3, RHOC, TMCO5A, ETAA1, HLA-DRB4, HCN1, TRPS1, SYCP2L, POPDC1, NKAIN4, MFNG,
PCDHGA3, TRMT9B, TMPRSS13, SAG, PTPRM, CASZ1, ELOVL2, LIFR, CEACAM6, C1QL1, NCF1, VCAN, CYB5R2, PCDHB10, PSG3, CHAT, PPP1R17, OR10H4, ABTB3, TH, PADI3, NAV3, BRINP3, SLC1A1, ADGRG6,
KCNJ18, NHLH1, NTS, DRC11, TESK2, HS3ST4, UGT8, CAMK4, PLOD2, ASF1A, GPR83, TLCD4, NRN1, GYPB, SHISA2, KHDC1L, OR2V2, PRL, FGF12, RUNDC3B, DNAJA4, KRTAP1-3, CEACAM1, NEUROD2, CDH6,
CELSR3, PYHIN1, TMSB4X, EBF3, CDK14, ISG15, PPM1J, MPV17L, ADGRF1, ARSJ, DLX3, AQP2, GCA, ORC5, PCDHGA11, ANXA2, IKZF2, ABCC9, CLDN10, UST, SHISA5, SHROOM2, MAGEA4, OR2W1, MYO5B,
SLC12A7, KIR2DS2, KIR2DL2, NDRG2, PTX3, SLC43A3, PLCE1, PITPNM2, LPL, DEFB123, OR10H3, DLK1, KIR2DS4, ANGPT1, KCND2, TBX1, ITPR2, KRTAP9-6, S100A6, SLC24A3, SPSB1, SPINK2, NNMT, CRISP2, FAM20A,
ASTN1, PCDHB11, KLHDC8A, GUCY1A2, CNN2, RIPOR2, ACVR1C, CXCR2, DCHS2, LRATD2, H3C14, BHLHE40, IL5RA, SLITRK1, SLC19A3, AHSG, DLG2, DNAJC15, SLAIN1, CORO2B, PLPP4, LRP10, CNR1, KIRREL1, PLAU,
SNCAIP, THSD7B, FBN2, ALPK1, CD207, MT1X, CALB1, RIN3, PLEKHA5, TRPC3, COX4I2, GALR1, MLANA, RASSF2, CEACAM7, MYO5C, FAM43B, SHC3, PDE4B, OR2J1, PADI2, PSG7, IL13RA1, HOXC9, MICA,
KCNS3, GFRA1, RTL5, GNG8, NXPH3, AKR1C3, OR8U1, ZNF722, QPCT, IL4R, VCAM1, CACNG2, LDAF1, FMN1, MAGEA6, DSCAM, NMUR2, PCDHB13, OR10T2, HTRA1, EPHX2, CRYM, SPRY1, IGSF1, STOX1,
SPATA16, SCRG1, NFIA, KRTAP4-11, GAREM1, HSD11B2, CPXM2, KIR3DL2, SASH1, ARHGAP20, CDH15, UMODL1, TREH, NUP62CL, NETO1, CCL15, CCKAR, TMPRSS15, KIAA0513, TRIM58, GSG1L, STAB2, KDR, ARL4D, KIR2DL1,
CRX, COL1A2, PPP1R14A, SLC47A2, FNDC5, FLT4, SLC9A2, MGARP, OR10H2, CECR2, AGPAT3, KRTAP1-4, QKI, OLFML2B, SIX1, APOL6, SALL4, HNMT, DCX, ARMCX1, COTL1, RELN, IGFBP7, TJP3, NKD2,
OR12D3, CCDC80, HIF1A, CD27, VEGFD, MS4A6E, TAFA2, ETV5, ADGRG3, PDZD2, EPS8L1, OR10A2, NTN4, FAM111A, MOG, EPHA3, RIMKLB, COL14A1, AVPR1A, IL17RD, OR2W3, NT5C1B, SFTPA1, GFI1B, TPH2,
ANO9, TSPAN12, CLDN14, FGF9, GREB1L, PAG1, AGRN, KIR2DL5B, CPN1, SLC24A2, ZNF486, SLITRK5, GPR37, EMP3, NRROS, RAI14, PARP8, KIR2DL5A, SOSTDC1, TCEA3, HHIP, COX6B2, PID1, AKR1C4, RBM24,
SERPINB7, STX3, SPON2
